Organism: Xenopus laevis
Source: Alliance of Genome Resources disease annotations
Evidence codes: IEA electronic annotation

Associated genes (1):
- gfpt1.S (glutamine--fructose-6-phosphate transaminase 1 S homeolog): implicated via orthology, IEA based on GFPT1 (Hsa)

Disease: congenital myasthenic syndrome 12
A congenital myasthenic syndrome characterized by autosomal recessive inheritance of onset of proximal muscle weakness in the first decade that generally responds well to acetylcholinesterase inhibitor treatment that has material basis in homozygous or compound heterozygous mutation in the GFPT1 gene on chromosome 2p13.
Identifier: DOID:0110660
Synonyms: CMS12; CMSTA1; congenital myasthenia 12 with tubular aggregates; Myasthenic Syndrome, Congenital, with Tubular Aggregates 1
Parent terms: is a autosomal recessive disease; is a congenital myasthenic syndrome
